Compound: Triprolidine hydrochloride
Species: Homo sapiens
Database: DSigDB
Evidence: approved drug, PubChem bioassay activity

Targets (5):
- HRH1 (histamine receptor H1)
- ABCB1 (ATP binding cassette subfamily B member 1)
- NFE2L2 (NFE2 like bZIP transcription factor 2): Potency 14.581 uM
- KCNH2 (potassium voltage-gated channel subfamily H member 2): Potency 6.3096 uM
- CFTR (CF transmembrane conductance regulator)
